Gene list: TG(20:1(11Z)/20:3n6/20:5(5Z,8Z,11Z,14Z,17Z))
Species: Homo sapiens
Database: Harmonizome dataset HMDB Metabolites of Enzymes
Link: http://www.hmdb.ca/metabolites/HMDB50657
Set type: metabolite
Association: protein-metabolite associations by manual literature curation
Measurement: association by literature curation

Genes (34):
APOA1, APOA4, APOA5, APOB, APOC3, APOE, CD36, CEL, CES1, CETP, CPT1A, CPT1B, CPT2, DGAT1, DGAT2, LIPA, LIPC, LIPE, LIPF, LIPG, LPL, MGLL, MOGAT1, MOGAT2, MOGAT3,
MTTP, P4HB, PLB1, PNLIP, PNLIPRP1, PNLIPRP2, PNPLA3, PNPLA4, SLC27A1
